# Lysophosphatidic Acid LPA6 Signalling

Organism: Homo sapiens
Source: PathWhiz, Enrichment Map gene sets

Genes (8):
- ADCY1 (adenylate cyclase 1)
- AKT1 (AKT serine/threonine kinase 1)
- GNAS (GNAS complex locus)
- GNB1 (G protein subunit beta 1)
- GNG2 (G protein subunit gamma 2)
- LPAR6 (lysophosphatidic acid receptor 6)
- ROCK1 (Rho associated coiled-coil containing protein kinase 1)
- SRF (serum response factor)

Identifier: PW064749
